Organism: Homo sapiens
Source: Harmonizome dataset DisGeNET Gene-Disease Associations
Set type: disease
Association: gene-disease associations curated from genetic association studies
Measurement: genetic association by data aggregation from genome-wide association and other genetic association studies

Genes (8):
CSF2, CST7, DBNL, DYNC1H1, LAMC2, NAIP, SMN1, SMN2

Gene list: Muscular Atrophy
Link: https://www.disgenet.org/browser/0/1/0/C0026846
